Set: PBK
Species: Homo sapiens
Database: Enrichr library BioPlex 2017
Set type: proteins that physically interact with the named protein or belong to its complex
Resource: http://bioplex.hms.harvard.edu/

Genes (12):
- ARRDC1 (arrestin domain containing 1)
- DOK4 (docking protein 4)
- FGB (fibrinogen beta chain)
- LGALS9 (galectin 9)
- LGALS9B (galectin 9B)
- MSL1 (MSL complex subunit 1)
- RHOBTB3 (Rho related BTB domain containing 3)
- SNRNP27 (small nuclear ribonucleoprotein U4/U6.U5 subunit 27)
- TAFA3 (TAFA chemokine like family member 3)
- TGIF2LY (TGFB induced factor homeobox 2 like Y-linked)
- TRMT2A (tRNA methyltransferase 2A)
- ZNF414 (zinc finger protein 414)
